Organism: Mus musculus
Source: Mouse Genome Informatics, Mammalian Phenotype annotations of single-gene genotypes

Genes whose perturbation gives this phenotype (9):
- Rxra (retinoid X receptor alpha): Rxra<pke>/Rxra<pke> PMID:16259011
- Il4ra (interleukin 4 receptor, alpha): Il4ra<tm1Tch>/Il4ra<tm1Tch> PMID:14557412
- Il1rn (interleukin 1 receptor antagonist): Il1rn<tm1Sush>/Il1rn<tm1Sush> PMID:15749858
- Lat (linker for activation of T cells): Lat<tm2.1Mal>/Lat<tm2.1Mal> PMID:12970761
- Hivep2 (human immunodeficiency virus type I enhancer binding protein 2): Hivep2<tm1Sis>/Hivep2<tm1Sis> PMID:15699073
- Ebi3 (Epstein-Barr virus induced gene 3): Ebi3<tm1Rsb>/Ebi3<tm1Rsb> PMID:15756639
- Mgl2 (macrophage galactose N-acetyl-galactosamine specific lectin 2): Mgl2<tm1.1(HBEGF/EGFP)Aiwsk>/Mgl2<+> PMID:24076051
- Sh2d1a (SH2 domain containing 1A): Sh2d1a<tm1Pls>/Sh2d1a<tm1Pls> PMID:11404475
- Ly9 (lymphocyte antigen 9): Ly9<tm1Mckn>/Ly9<tm1Mckn> PMID:16365421

Further genes annotated to more specific terms (31):
- Apoe (apolipoprotein E)
- Batf (basic leucine zipper transcription factor, ATF-like)
- Bhlhe41 (basic helix-loop-helix family, member e41)
- C3ar1 (complement component 3a receptor 1)
- Card11 (caspase recruitment domain family, member 11)
- Chi3l1 (chitinase 3 like 1)
- Cish (cytokine inducible SH2-containing protein)
- Col10a1 (collagen, type X, alpha 1)
- Icosl (icos ligand)
- Il13 (interleukin 13)
- Il13ra1 (interleukin 13 receptor, alpha 1)
- Il17b (interleukin 17B)
- Il17ra (interleukin 17 receptor A)
- Il25 (interleukin 25)
- Il4 (interleukin 4)
- Irf1 (interferon regulatory factor 1)
- Map4k3 (mitogen-activated protein kinase kinase kinase kinase 3)
- Mbd2 (methyl-CpG binding domain protein 2)
- Mir155 (microRNA 155)
- Mmp9 (matrix metallopeptidase 9)
- Ndfip1 (Nedd4 family interacting protein 1)
- Nfatc2ip (nuclear factor of activated T cells, cytoplasmic, calcineurin dependent 2 interacting protein)
- Pgap3 (post-GPI attachment to proteins 3)
- Polb (polymerase (DNA directed), beta)
- Ptpn13 (protein tyrosine phosphatase, non-receptor type 13)
- Rsad2 (radical S-adenosyl methionine domain containing 2)
- Slc1a5 (solute carrier family 1 (neutral amino acid transporter), member 5)
- Stat6 (signal transducer and activator of transcription 6)
- Tbx21 (T-box 21)
- Tslp (thymic stromal lymphopoietin)
- Zfp35 (zinc finger protein 35)

Phenotype: abnormal T-helper 2 cell morphology
any structural anomaly of the type of T-helper cell whose cytokine production promotes defense against extracellular parasites and humoral immune responses typical of allergy
Identifier: MP:0002434
Synonyms: abnormal helper T cell type 2 morphology; abnormal helper T lymphocyte type 2; abnormal helper T-cell type 2; abnormal helper T-lymphocyte type 2; abnormal T helper 2 morphology; abnormal TH2 cell
Parent terms: is a abnormal CD4-positive helper T cell morphology
Child terms with annotated genes: abnormal T-helper 2 cell number (19); abnormal T-helper 2 cell differentiation (17)
